Organism: Gallus gallus
Source: Gene Ontology annotations
Aspect: cellular component
Evidence codes: IEA electronic annotation

Genes annotated directly: part of, IEA (4):
LAS1L, MDN1, NOL9, TEX10

GO term: rixosome complex
A conserved RNA endonuclease complex required for spreading and epigenetic inheritance of heterochromatin. The rixosome contains six unique subunits: three structural subunits (Crb3, Rix1, and Ipi1) which form the core of the complex, and three catalytic subunits (the endonuclease Las1, the polynucleotide kinase Grc3, and the AAA-type ATPase Mdn1), which are involved in the processing of ribosomal RNA precursors. All subunits are essential for viability and are conserved from yeast to mammals, including humans.
Identifier: GO:0120330
Parent terms: is a endoribonuclease complex
